Gene list: abnormal mammary fat pad morphology
Species: Mus musculus (genes given as human orthologs)
Database: Harmonizome dataset MPO Gene-Phenotype Associations
Description: any structural anomaly of the encapsulated adipose tissue associated with the mammary gland (Mammalian Phenotype Ontology, MP_0008904)
Link: http://www.informatics.jax.org/searches/Phat.cgi?id=MP:0008904
Set type: phenotype
Association: gene-phenotype associations from phenotyping studies of knockout mice
Measurement: association by various assays depending on phenotype

Genes (7):
EDAR MAP3K14 CBL FGF10 CAV1 CYP19A1 ESR1
